# dnLessStringent

Organism: Homo sapiens
Source: Enrichr library Enrichr Users Contributed Lists 2020
Set type: gene lists contributed by users
Resource: https://maayanlab.cloud/Enrichr

Genes (155):
ABHD12, ADIG, ADRA1B, AFF1, AIMP2, ALX1, ANAPC16, ANKEF1, ANKRD66, AREG, ASH2L, ATP13A2, ATP2C1, AUNIP, B3GNT7, BEND3, BRAT1, BRI3BP, BUB1B-PAK6, CAPG, CAPN13, CCDC110, CCDC91, CEP89, CERS3,
COL4A5, CPS1, CREB3L3, CRISP1, CYP11B1, CYP11B2, CYP26C1, CYTH3, DHX35, DIS3L2, DKC1, DNAJA3, DNAJC4, EDA2R, ESM1, F7, FAM222B, FAM227B, FAM241B, FGF14, FGFR4, FLT1, GABRE, GALNT7, GDPD4,
GEMIN8, GMPPA, GNAT2, GRK2, GTF2H2, GTF2H2C, GTF2H2C_2, GTF2IRD1, GUK1, GZF1, HMGCS1, HSPB3, IL18, IL5RA, JMJD7, KCNJ16, KDM3A, KLHDC8B, KLK10, KLK9, KRTCAP2, LEFTY1, LETMD1, LPIN1, LTB4R2,
MGST1, MIER1, MLX, MRAP, MUC4, MYH1, MYPN, NAT14, NIPA2, NKPD1, NNT, NOD2, NPLOC4, NUDT1, OPN4, PAK6, PCCA, PDK1, PHC1, PI4K2B, PLPP5, POLL, PPP3R2, PPP4R1, PRKD2,
PRSS41, PTGDR2, PTPRA, RAB15, RAB3C, REM2, RNF214, RNPEP, SCRIB, SETD5, SH2B3, SIPA1L1, SIRT4, SLC22A12, SLC35B3, SLC6A3, SLX4IP, SMN1, SMN2, SNAP23, SP6, SPAG9, SRI, SSMEM1, STRADA,
SUCLG2, SULF2, SVIP, SYNE3, SYT7, TBC1D30, TCAP, TCF15, TERB1, TEX29, TLE6, TMEM14A, TMEM63C, TMEM87A, TMSB10, TNFRSF25, TOX2, TRAPPC12, TRPM3, TYW3, UBAP2L, UBQLN1, UMODL1, USHBP1, VPS25,
VPS50, VSNL1, XIST, ZBTB38, ZMIZ2
